interleukin-20 receptor binding
Canis lupus familiaris, Gene Ontology annotations

Binding to an interleukin-20 receptor.

Identifier: GO:0045517
Parent terms: is a cytokine receptor binding
Aspect: molecular function
Evidence codes: IEA electronic annotation

Genes annotated directly (1):
- IL20 (interleukin 20): enables, IEA
